Gene list: LU65 LUNG TenPx22
Species: Homo sapiens
Database: Enrichr library CCLE Proteomics 2020
Set type: proteins with high abundance in a cell line or tissue by mass spectrometry
Resource: https://portals.broadinstitute.org/ccle

Genes (569):
ABCE1, DDX59, TRPC1, CRADD, RPS10P5, TAF2, BNIP2, OPA1, PACS2, FAU, CARD14, PCDH20, ANKRD13B, LSG1, WDR6, SUPV3L1, IPO5, PCID2, NUDT2, PELO, MEF2D, CLK1, PECR, HPS3, NR4A3,
CHUK, BCL3, OSBPL3, TRMT5, CCT7, PSMD11, TAMM41, WAPL, PSMG3, RPL32, THG1L, FER, C1orf52, MDN1, ARIH2, NAE1, LARS1, IL1A, ANAPC5, SLC19A1, HLA-DPA1, DGKH, FHOD1, RAB33B, PSMG2,
PDE3A, IDE, GPN1, NR3C1, UBAP1, DUSP12, NACC2, CHCHD1, ERRFI1, UNC13A, CUL2, MELK, DNAAF5, PSMD6, MAD2L1BP, HAT1, ZNG1A, DET1, NARS1, SBNO1, TUT7, THOP1, RASA1, RPS23, LYRM2,
TPP2, ZNF227, TNPO1, MMS19, WIPI2, SRFBP1, BRDT, RPS2, TNFRSF10B, AK6, KATNA1, TSLIG3A, METTL13, PMS1, PKLR, HLA-DRB3, MON1B, SERPINB6, THADA, IRF8, RPS10, PTP4A1, SPRY2, TARS3, HLA-DRB4,
NKRF, TDRP, TRMT1, UBE2Q1, MTMR1, RPL5, FBXO45, PTPRE, NOSTRIN, RPL35, MARS1, OGFOD1, HDDC3, TMEM33, UBE2S, CYP1B1, IARS1, ECHDC1, LDHA, CXCL6, DARS1, RPS13, RPL31, PSMD5, CCNB1,
RTL8A, TOR4A, FTSJ1, ESPNL, RWDD2B, PPP2R2A, GBE1, PTDSS2, POM121C, TTLL12, CXCL5, APOB, SLFN14, QNG1, SARS1, MAP3K6, RPL27A, AFG2B, HMBS, TUBGCP3, SMPD4, RNLS, RPS27L, ZMIZ2, NT5E,
WDR59, ZNF264, CPLANE1, DDX19B, PYROXD1, APPBP2, COA1, CASP8, DCUN1D5, PSMA7, RAD17, AP1S2, TPRKB, FRK, CCDC60, RPP40, EEF2, RPL37A, TFIP11, PDCD2L, CTU2, MYC, TRIB3, PSMD1, ELP1,
ACO1, HELLS, HLA-DQB1, PSMG4, ZNF598, UBA3, CCDC59, ATR, TPCN1, MEAK7, CHEK1, MRPL3, CYRIB, IFT122, EIF2B1, EYA4, RPL29, DPY19L1, PAPOLA, TCP1, XPOT, RPS9, RPL24, TARS1, DDX51,
TXNDC17, TBK1, DCAF16, PSMG1, NANP, FA2H, LSM11, LONP1, RPL15, AURKA, GSK3A, PARP2, UTP15, SART3, CINP, PNPLA8, NNMT, NAA25, DDX19A, INPP1, DNAH2, TSR1, RPL38, RPL36AL, HIF1A,
RPS3A, ANTXR2, ATMIN, NDUFA9, TEFM, DMBT1, TRAPPC11, RFK, KARS1, ETF1, NOC2L, AFG2A, RPL23, EVC2, RPL23A, TMEM248, PUS3, LAT, CD74, CLEC2B, RNF4, EEF1A1P5, MTO1, RPS29, ATE1,
GTPBP2, HERC4, LTV1, DIAPH3, POLR3A, CCNA2, PRPF39, SBDS, GEMIN5, CLGN, SMOC1, RPL30, PKM, GYG1, PPP2R2B, ADCY10, SMARCAD1, ELP2, DNMT1, PNP, POLR3C, DNAAF2, TSEN2, ABL2, PGM3,
VCP, GPI, DIS3, SBF1, SECTM1, LARP1, MPZL2, INTS15, UBLCP1, PSMD3, PUS7, TNPO3, UTP23, TRIM56, PAIP1, AMMECR1, RPS16, EPHA2, IFRD2, CCT8, RGL3, DDX49, CNOT9, CDC45, SYNJ1,
ACTL8, CDC42SE2, TMEM143, RAD1, UBE3C, PSMB2, DCUN1D2, C7, AIMP2, YKT6, TUBG1, ALS2CL, TNS4, PRMT9, TOP3B, DCUN1D4, PTPN11, WDFY2, RINT1, PDS5A, ARHGAP28, CASP4, PPWD1, STK17B, SASS6,
HLA-DRB1, RPL3, PRKAA2, GARS1, UBE2K, OCIAD2, PLA2G7, ETV3, CKAP2L, PIGM, TMCC2, ZBTB35, ANKH, UBA2, CHAC2, EEF1A1, GPRIN2, NOB1, RPL26, TNFRSF10A, WEE1, YWHAG, DNM1L, BZW1, DCP2,
DCAF12L1, STC1, RMC1, GRB10, RNF17, PARG, NOM1, LMBRD2, CHST6, LYAR, DAP, PTOV1, UXT, CDC42EP5, RPS15, TRAPPC10, BRAT1, CYCS, HLA-DPB1, EIF4A1, PIP4K2B, LIG4, AGPAT5, RPL18A, ABCF2,
SLK, HPS5, HSPA4L, CD55, RNF26, GPR158, PSMD8, ZDHHC4, RANBP6, WDR19, PITPNA, DUSP23, NAMPT, PMAIP1, HLA-DRB5, RSL24D1, APRT, SMAD2, MYO1E, PLEKHG2, IPO8, TXNDC11, SLC30A6, RIOK2, PIWIL1,
CUL1, GLMN, TTK, RPL7, IBTK, MRPL22, SRP54, RPL17, INTS7, CAPN2, SERPINB8, MMS22L, PGAM1, EPRS1, MAGOHB, HLA-DMB, UPK3B, RPL10A, SIX5, MED18, NMD3, TESC, BRF2, PLAA, RPL7A,
ATP2B2, DHX32, RNF150, L3MBTL2, TMEM161B, DPY19L4, GNPDA2, SPART, BUD23, NAA15, RBL1, TNFAIP1, DPH1, THOC5, EIF2A, VPS26A, C8orf76, SETD7, IPO7, SPRR2D, SLITRK4, STAMBPL1, PITPNB, CMTR2, ARIH1,
MAP1LC3A, CCT4, GART, ZNF594, NFKB2, DUS3L, RARS1, GLRX, NEDD4, PSPH, COQ10B, MSRA, AMD1, TBC1D5, MT-ATP8, EIF2S3, EEF1A2, PGGT1B, CHMP7, ZCCHC4, CDYL2, WDR73, CTU1, SRP68, SH3TC1,
PGR, MTRR, RRAGA, TTC21A, MB21D2, EIF3E, MRM2, MCMBP, RRP1B, PINX1, NPTX1, NOC3L, MAFK, NRP1, PSMD12, SYT13, MLH1, PSMB5, EIF2B4, CCT3, PLEK2, PRMT3, PRSS56, CARS1, LARGE1,
RPL22, SLC7A11, XRN1, PSMD13, GK5, KCTD14, MAP2K7, ELP3, EFL1, BCCIP, KIF14, GUF1, GHITM, CLUH, PARP12, CARS2, DIS3L, STEAP1, HLTF, SEC24A, CLP1, STAG2, CSRP1, RPS11, RPS6KB1,
HLA-DRA, CARD6, RNGTT, REPIN1, SEC23B, PSMD7, PSMA8, EIF2S1, MCF2L, RHEB, CYB5R4, NT5DC1, RPS20, CTH, LRRK2, NAA16, MLKL, CCNL2, TNFSF15, MYNN, MGST1, ANXA7, SNX17, SDR16C5, DDX21,
DPP9, FMNL1, LMBRD1, ANKRD11, RRP1, C7orf25, GSTCD, DAGLB, CEP120, CCZ1, SLC38A2, ADAT1, COX16, YOD1, SLC25A5, METTL2A, ARHGEF1, MAP3K21, SMG9
